Gene set: HP_TUBULOINTERSTITIAL_NEPHRITIS
Species: Homo sapiens
Database: MSigDB 2026.2.Hs, Human Phenotype Ontology
Description: Tubulointerstitial nephritis. A form of inflammation of the kidney affecting the interstitium of the kidneys surrounding the tubules. [https://orcid.org/0000-0002-0736-9199]
Exact source: HP:0001970

Members (25):
- CLCNKB (chloride voltage-gated channel Kb)
- DPH1 (diphthamide biosynthesis 1)
- CPT2 (carnitine palmitoyltransferase 2)
- FOXP3 (forkhead box P3)
- MRPL3 (mitochondrial ribosomal protein L3)
- WDR19 (WD repeat domain 19)
- MUC1 (mucin 1, cell surface associated)
- FAN1 (FANCD2 and FANCI associated nuclease 1)
- BCS1L (BCS1 ubiquinol-cytochrome c reductase complex chaperone)
- FOXC2 (forkhead box C2)
- HLA-DRB1 (major histocompatibility complex, class II, DR beta 1)
- IFT140 (intraflagellar transport 140)
- IFT54 (intraflagellar transport 54)
- BTNL2 (butyrophilin like 2)
- INVS (inversin)
- DPH2 (diphthamide biosynthesis 2)
- SLC12A3 (solute carrier family 12 member 3)
- SLC30A9 (solute carrier family 30 member 9)
- SLC7A7 (solute carrier family 7 member 7)
- CEP83 (centrosomal protein 83)
- IFT122 (intraflagellar transport 122)
- MMUT (methylmalonyl-CoA mutase)
- UMOD (uromodulin)
- PUS3 (pseudouridine synthase 3)
- ALMS1 (ALMS1 centrosome and basal body associated protein)
